GO term: positive regulation of cell communication by chemical coupling
Species: Mus musculus
Database: Gene Ontology annotations
Description: Any process that increases the frequency, rate or extent of cell communication via chemical coupling. Cell communication by chemical coupling is the process that mediates signaling interactions between one cell and another cell by the transfer of small, water-soluble molecules or metabolites between their adjacent cytoplasms via intercellular protein channels.
Identifier: GO:0010652
Parent terms: is a regulation of cell communication by chemical coupling; is a positive regulation of cell communication
Regulates: positively regulates cell communication by chemical coupling
Aspect: biological process
Evidence codes: IEA electronic annotation; ISO sequence orthology

Genes annotated directly (2):
- Gja1 (gap junction protein, alpha 1): involved in, ISO
- Gja5 (gap junction protein, alpha 5): involved in, ISO; IEA
